Organism: Homo sapiens
Source: KEA3, The Kinase Library library
Content: substrates predicted from peptide-array kinase motifs

Predicted substrates (937):
NDE1 RUNX2 PPP1R16B ANKS1A PHLPP2 ATR PLEKHA5 PRKD2 ZMYM4 PAK4 ARRB1 DSP ARHGEF12 NSD1 KLC2 TTN DLG5 WNK4 IRS1 PDE3A EIF4B HIVEP3 CLASP1 SLC6A15 CDKN1B
SLC66A2 ORC1 NF1 PPP2R5A DENND4C ORAI1 NEB COIL DLGAP4 RASA2 PALLD CHD1 HNRNPU HLA-A PXN KIF13B CDCA7 PPP1R16A CWC22 ARID4A TTK NSMCE4A ZNF562 LEMD2 CAMSAP1
ARHGAP32 PPP1R12B CHKB MVD SRSF4 RBM28 MORC3 CAMK2D ALKBH5 VTN NR2F6 FAM47A PIKFYVE UBE2O PRPSAP2 NCF4 ADRB2 CABLES1 H2AC19 DEF6 PHF2 NCK1 RUBCN ADGRG7 PRM2
KIF4A SEMA6B BCL2L11 SASH3 PRKD1 RPS6KB2 HOXA9 MAP7D3 DUSP7 GATA3 AKAP6 DCAF11 SAMSN1 RBBP6 ARHGAP21 RANBP2 SRGAP2 GRM7 GRK7 CAMKK2 GRK4 GSK3B SHC1 PABPC3 TP53RK
SLC4A2 TBC1D10B ARX SUPT6H ZNF318 NOC3L CLK4 SLC9A1 ECT2 MSX2 TACC1 HOOK1 CACNA1C RNF123 ARHGAP35 KCNK12 SH3RF1 PABPC1L2A SOX9 ASXL2 EI24 NOP2 GRIA1 ROCK2 MTMR14
MCF2L KCTD3 ABL1 SV2B TJAP1 MRE11 CDK16 CEP170 PLEKHG3 SACK1H EFS ARID5B PSEN1 GATA1 CYTH1 HTT SRSF1 F11R KDM1A PFKM PIANP H2AC21 KAZN FGF1 DOCK7
BRAF SPEG RGPD6 PIP5K1C NPM1 TRA2B DHX15 TGFB1I1 TKFC LATS1 BOD1L1 RAP1B NUMBL CAMK2G CDC25A NCOR2 RASGRP4 ZCCHC17 CLK3 ADRA1A DUSP10 CTDP1 ADD3 GHRL CYTH2
PHACTR2 NR4A2 ATF1 SYTL1 GRIN1 PRICKLE3 SUPT16H ETV5 MAP3K2 SH3BP2 S1PR1 AHR SCAF4 EIF2D GPATCH11 SLC9A3 PRKD3 CYB5B SEPTIN9 DPYSL2 BRD2 CASKIN1 CDK17 TRPV1 NAV1
MIDEAS PHIP PTPN12 TCF20 GPRIN1 MAP3K11 SGO1 RNF217 FTSJ3 PKP1 TSN ARAP2 LARP4B PHACTR4 MIIP CDK9 PACSIN2 PITPNM1 DOT1L UBAP2L TACC3 HIRA PTPRB ASH1L PPP1R8
SSH1 DLGAP1 PTPRA TUT7 MB21D2 MINK1 CD44 PARD3B RPL28 REEP3 ZNF561 ARHGEF26 HBP1 RASGRP3 STRN4 TRPM8 ILF3 TP53 KIF2A BNC1 STON2 IER2 FRMD4B RAD54B RHBDF2
PPM1H PML FHOD3 GEM PLEK2 LRCH4 CLCN2 CCDC8 SGPL1 BMPER LIMCH1 LIMK2 SBSPON PTS TAOK1 PYGO2 CDR2L PPP6R3 TMED8 PTTG1 TACSTD2 TOR4A SPEN IL2RA EGFR
CDCA2 RIPOR2 PELI1 AATF RUNX3 TTF1 PDE1C FHOD1 MACF1 POM121C EDNRA MDC1 HNRNPK ERBB2 DGKZ RALB EFCAB14 DRD2 TFAP2A PRKAG2 KCNN2 PDE3B ZNF185 LIMD2 INF2
EDC3 PRRT3 YWHAZ E2F7 RBM15B PDPK1 NGFR ICAM3 INTS3 TAPT1 HPSE S1PR4 GPRC5A MAP4K1 ADRB1 ETHE1 RGS18 CORO1B ZNF407 AHNAK2 SLX9 STK10 CACNG2 STK11 RASAL2
DDX17 TBC1D30 SRBD1 CABLES2 NADK MTCL2 IFI16 RASAL3 RALBP1 E2F1 HMBOX1 TBC1D4 SF3B1 HMGB1 PDE4B AKAP5 SLC4A4 ARHGAP45 PLEKHO1 PRKDC CREBBP TERT PRRC2C RGPD4 STAR
PITPNM3 CLPTM1 SEMA6A LTF HECW1 TPPP MARCKSL1 H2AC20 KCNH2 PCF11 SLA RNF111 NUCKS1 ADD1 CEP128 SLC18B1 RARG CD74 WDR11 HPS5 PRPF40A LATS2 NEDD4L JDP2 APC
ENDOG H2AX PYGB EXOC2 ARHGDIA USP13 MYOD1 ADD2 BLTP2 WNK1 KAT5 ARHGEF28 TRPS1 RIN2 TAOK2 DAXX CCT6A LPAR1 HEATR3 GTSE1 PDE7B BRCA1 YBX3 KLF10 GLUL
GATA4 ACAP1 MAP1LC3A CAD SLC8B1 FARP2 SON RPS27 PLEK H1-0 RSBN1 PFKFB2 ESPL1 PABPC4 NR4A1 EMSY RPL5 PTK2B SH3PXD2A KCNMB4 ATP8B1 DMXL1 DAPP1 SYT6 DCLRE1C
KIF27 P4HB DEPTOR KRT18 KIFAP3 ACIN1 CENPC TRMT11 WDR37 OXR1 RND3 ABHD15 SRSF12 NOS3 FHDC1 TMEM169 RREB1 PABPC1 INO80C CREB1 HCN1 PKP3 SETD1A PFKP RPL27A
ARHGEF18 STARD13 PIMREG EIF4G1 PPP1R12C PTK2 RHBDF1 EP400 PPP1R13L SOWAHB DOCK5 MTUS1 CERT1 ZNF609 SHANK3 SLC14A2 JADE3 PTGDR2 STK39 SCAF1 RPL34 PEBP1 TRPA1 NUP133 IRAG1
DONSON SNX17 XIRP2 NR4A3 CAMK2A BICD1 TNS1 SMTNL2 ARHGAP22 NCAPD2 DUSP11 PLK1 MKI67 LDB1 ZNF212 PREX1 SLK MPP1 RBM34 NUFIP2 MAP4K2 KCTD10 LIMA1 PLD1 CBARP
SYTL2 PI4KA PDE11A ZC3H11A BLVRA FOXG1 WNK2 PAK3 PLCG2 AGAP3 MAPKAP1 GABRB3 GIT1 GOLGA3 MCU REV3L DVL3 SNAI2 GANAB FOXP3 FOXO3 DCBLD1 CDC27 STX5 THOP1
WDR62 PTPN11 TRIM17 TJP3 LIMK1 KRAS PLIN1 BLNK ABCB1 SKA1 PDE4D RFXAP BAG6 YWHAG UCKL1 MYBPC3 RAB11FIP5 ARHGAP17 NCAPH PDE4A IGF2BP3 FGG SF1 UBR5 TRPC1
CTDSPL2 SPNS1 KCNQ5 UBE2J1 TP53BP1 MELK SEPTIN2 PRRC2A NEO1 SLC12A5 LRRFIP2 TROAP RGPD2 GPATCH8 KCNJ16 ABL2 CACNA1B ZNF462 DSN1 DST VIPR2 JUP KCNK5 LTV1 PACS2
MADD RGPD5 DENND6A ARHGEF7 RANGAP1 POLR3D ARHGEF17 DLC1 KMT2B RAPGEF6 YJU2B TPR PSMB1 NSD2 LLGL2 INCENP OSBPL5 H2AC18 PLS3 OSBPL3 AURKC CASR PRDM2 PPHLN1 RUNDC3A
PDCD4 LBR RBM15 PLEC EPB41L4B FMNL2 RGPD1 SRSF10 ZNF148 KIF23 SUCO BMAL1 DENND1C MAP9 PLIN5 USP35 ERN1 AEBP2 RHPN2 DDX39A PLPP6 CCNYL1 NCF1 TRPM2 WDR81
PIGB WDR13 TNIK PLCL2 BIRC6 RPP38 CENPA RASSF1 KPNA3 NHS ATOSB PIK3AP1 FAM219A GATA2 DGAT1 POLA1 FBXW7 PPARGC1A SRRM2 PIK3R5 HEXIM1 TRAPPC14 HIVEP2 NKX3-1 ESR1
PDE4C FRYL DDX20 TRMO MYO10 BTK NOLC1 CARD9 GEMIN2 SP100 PABPC1L2B PITPNB RAB25 CAMKK1 NUSAP1 LLGL1 SUN1 AKAP13 SEC23A SRI LARP1 RGPD8 TPX2 PLXNB1 RIF1
SH3RF3 CCDC86 JPH1 SPATS2L KCNJ8 ZC3H11B KMT2D CEP170B PTPN14 ATP10B RRAD PLEKHN1 MTCL1 RAPGEF2 DDX3X DEPDC5 SRSF2 TAF15 THSD1 OGFR CUL4A KNL1 GRIK1 PPP1R10 MLPH
GLI1 NHERF1 RPS27L NCK2 CDCA8 STK11IP GIT2 DES CDCA7L TJP2 IL1A ARHGAP23 MSH6 H2AC6 RAB40C NEXN TRPV6 ITPR3 SBNO1 ARHGEF16 CLCN3 SELENON DUOX1 BEST1 GMIP
PHF3 NHSL3 NOXA1 HSD17B11 RALA VPS13D KIT EPS8L1 SETD2 TBC1D1 MTF2 MST1R TNNI3 STX12 COPS7A RBSN MTSS2 CFTR SIPA1 PARD3 KCNK3 IGFBP3 ITGB3BP CHN2 DR1
LYST MAP4K4 AQP9 FRMD8 DOCK8 AURKB DOCK1 PPP1R3G REM2 UNC45A UTP20 TNFRSF11A H2BC3 NKAP CRYBG1 PLCH1 TIMELESS SPN ZC3HAV1 PLEKHA6 FXYD1 SVIL MLLT3 PPP1R12A RICTOR
GATA6 EP300 TRAK1 ZBTB44 TACC2 SYNE4 NUMB MEX3C KCNK9 REEP4 AKNA MYO18A SSH3 BCCIP ESR2 HELLS SLA2 ZC3H13 GRIPAP1 SYNE2 CHERP HID1 PFAS MAK16 PARVA
VDR THRAP3 SCN7A GABRB1 ABR PITPNM2 RPS6 RBM17 CDC42BPA SRSF7 MARCKS PDE7A KANK1 MPRIP MYO7B WIPF2 DDX46 OSBPL8 GPR15 GRN MYO1E SAV1 RPGR KMT2A NLGN4X
RIPOR3 KIF2C CAMSAP2 ETV1 GAS7 RARA ANKRD34A KHDRBS1 ARHGEF11 PTPN6 AKAP12 CASP6 ANKRD33B NIT2 HDAC8 TOGARAM1 GTF3C1 SSTR5 AKAP9 YWHAB KTN1 NFATC1 URI1 EIF3E SELL
PRPF38B DTL HERC1 NFKB2 IRAG2 CDK13 RAPH1 FOXO1 MEPCE APOBEC3B PTPN22 NOX5 ATRX RASGRP1 SRSF3 PKD2 NCAPD3 TRPC6 RASGRF2 KIF3A CCDC88B RBM5 APBB2 PLEKHA3 AMPH
ZNF106 CLK2 KCNQ2 ARHGAP19 MYH15 MYO1F TRA2A PABIR2 MYOF PHLDB1 PAICS NOP56 ARHGAP9 TCEAL1 SRRM1 TWIST1 CASKIN2 ROCK1 IQGAP3 ZFYVE26 FOXP1 FNBP1 MTMR10 USP43 VHL
ARHGEF5 P2RY2 MAP4K3 NECTIN4 APTX ZZEF1 DENND3 SLC1A3 CCDC120 ILK PRL CHRM1 PLCB3 VANGL1 DAPK3 GPATCH2 BMP2K MYL9 LAD1 DOCK6 BRD1 BICDL2 TMEM200A PA2G4 CDC25B
SLC45A4 DUSP9 ILDR1 NCOR1 CDK18 RGPD3 COBLL1 ZFC3H1 FERMT3 CBX4 YLPM1 PHF14

Kinase: PKN2 (protein kinase N2)
